Relations of Homo sapiens SSC4D in curated interaction databases, through Pathway Commons

SSC4D interacts with AKT1 (BioGRID) [PMID 33961781]; ATXN7L2 (BioGRID) [PMID 32296183]; BCKDK (BioGRID) [PMID 33961781]; CATSPER1 (BioGRID) [PMID 32296183]; CDK5RAP1 (BioGRID) [PMID 33961781]; CNNM3 (BioGRID) [PMID 32296183]; COL8A1 (BioGRID) [PMID 32296183]; CREB5 (BioGRID) [PMID 32296183]; CYP24A1 (BioGRID) [PMID 33961781]; CYSRT1 (BioGRID) [PMID 32296183]; ENKD1 (BioGRID) [PMID 32296183]; GNE (BioGRID) [PMID 32296183]; HAPLN2 (BioGRID) [PMID 32296183]; HOXA1 (BioGRID) [PMID 32296183]; HSD3B7 (BioGRID) [PMID 32296183]; HSPD1 (BioGRID) [PMID 33961781]; KRTAP10-8 (BioGRID) [PMID 32296183]; KRTAP12-4 (BioGRID) [PMID 32296183]; KRTAP13-2 (BioGRID) [PMID 32296183]; KRTAP26-1 (BioGRID) [PMID 32296183]; KRTAP3-3 (BioGRID) [PMID 32296183]; LARS2 (BioGRID) [PMID 33961781]; MARS2 (BioGRID) [PMID 33961781]; MGAT5B (BioGRID) [PMID 32296183]; MOCS1 (BioGRID) [PMID 33961781].
SSC4D interacts with NFKBID (BioGRID) [PMID 32296183]; NUDCD1 (IntAct) [PMID 29021621]; PCSK5 (BioGRID) [PMID 32296183]; PLEKHN1 (BioGRID) [PMID 32296183]; PLSCR4 (BioGRID) [PMID 32296183]; PRKAB2 (BioGRID) [PMID 32296183]; PTPMT1 (BioGRID) [PMID 32296183]; RECK (BioGRID) [PMID 32296183]; RHOU (BioGRID) [PMID 26598620]; RSAD1 (BioGRID) [PMID 33961781]; STK16 (BioGRID) [PMID 32296183]; TEKT5 (BioGRID) [PMID 32296183]; TFAP2D (BioGRID) [PMID 32296183]; TLE5 (BioGRID) [PMID 32296183]; TMLHE (BioGRID) [PMID 33961781]; TOP3A (BioGRID) [PMID 33961781]; TRIP13 (BioGRID) [PMID 32296183]; TROAP (BioGRID) [PMID 32296183]; TSC2 (IntAct/BioGRID) [PMID 21653829]; VASN (BioGRID) [PMID 32296183].